PMC9263421-mmc2.xlsx-Table S6 P3 MCD down-Unnamed 2
Homo sapiens, Enrichr library Rummagene signatures

Study: PMC9263421
Set type: gene sets mined from supplementary tables of open-access papers
Resource: https://rummagene.com/

Labelled down (31):
- C3 (complement C3)
- TNNI3 (troponin I3, cardiac type)
- CDH1 (cadherin 1)
- FETUB (fetuin B)
- CPB2 (carboxypeptidase B2)
- C2 (complement C2)
- ECM1 (extracellular matrix protein 1)
- TNFRSF17 (TNF receptor superfamily member 17)
- NEGR1 (neuronal growth regulator 1)
- GSN (gelsolin)
- CSF3 (colony stimulating factor 3)
- MB (myoglobin)
- ALB (albumin)
- ADGRE5 (adhesion G protein-coupled receptor E5)
- F10 (coagulation factor X)
- LYZ (lysozyme)
- HJV (hemojuvelin BMP co-receptor)
- SERPINC1 (serpin family C member 1)
- GPNMB (glycoprotein nmb)
- CCL21 (C-C motif chemokine ligand 21)
- HS6ST1 (heparan sulfate 6-O-sulfotransferase 1)
- PLG (plasminogen)
- F2 (coagulation factor II, thrombin)
- ICAM1 (intercellular adhesion molecule 1)
- HSPA1A (heat shock protein family A (Hsp70) member 1A)
- LSAMP (limbic system associated membrane protein)
- SERPINF2 (serpin family F member 2)
- SERPINA10 (serpin family A member 10)
- SELE (selectin E)
- CFI (complement factor I)
- ADGRE2 (adhesion G protein-coupled receptor E2)
